Transcription factor: ZNF581 (zinc finger protein 581)
Species: Homo sapiens
Database: ChEA3 tissue library, all tissues
Content: genes co-expressed with the factor in samples of this tissue

Co-expressed genes (300):
RPS5 MRPL12 RPL18 RPL29 POP7 RPLP0 SRM NOB1 FOXR1 RPSA HDGFL1 RPS15 RPS10 PDCD2L RPL8 SNRPB AC012314.1 AC012314.2 AC012314.3 AC012314.4 AC012314.5 AC012314.6 KHDC1L SLC25A6 UBXN1
NME2 EIF3F NPM3 RPS9 RPL10A FAM151A TIMM13 RPS13 SELENOH APRT FRAT2 MRPS2 MRPL37 MRPS24 MRPL28 MRPS34 TEAD4 EIF4EBP1 RPL7A RPL10 SNRPA RPS2 RPL18A EMC6 SIVA1
WDR18 PRAMEF18 ARGFX FBL POLR2E BAK1 DPRX MRPL34 MRPL10 AHCY RPL28 TARBP2 RPS7 MAD2L2 MYBL2 RPL3 MRPL11 AP2S1 EEF1G RPL12 STOML2 BIK IMPDH2 RPL13A EFNA4
RP11-88I21.1 SSNA1 ZNF593 RPL36 ZNF296 SOX15 CD320 RPS19 MRPS15 TSSC4 ZDHHC12 ADSL MTFP1 BTF3 EIF3L TMEM92 PDCL3 RPS17 AC009133.22 RBPMS2 PRAMEF19 EIF3G TUFM GGTLC5P ABT1
VDAC2 PHB2 TRMT61A ADISSP ARMC7 NTHL1 DUXA APEX1 RPLP2 NHP2 MRPL4 TOMM6 CDT1 SNRPA1 DPH2 PGAM1 ISOC2 EIF3K PHB1 ARMC6 GET4 RRP9 MTX1 PRELID1 LSM4
PCBP1 KLRG2 DUS3L MIF GIP RPS2P5 AURKAIP1 TRIM28 RPS11 SF3B4 C19orf53 NDUFAB1 TEDC2 UQCRH CCDC86 MIS18A NLE1 SURF2 C1QBP ZNF280A IMP3 DDT ZNRD2 RPS3 NDUFB10
THAP7 ADRM1 BYSL RPS19BP1 GADD45GIP1 UBL7 RPL15 HNRNPF PRAMEF20 GPX1 ALKBH7 TMEM147 CH507-9B2.2 DTYMK YRDC DDX39A FAU RPS23 MLST8 RNPS1 TOMM22 WDR5 RBM42 CSNK2B PPAN
PRMT1 SGTA KTI12 SF3B5 LSM2 MRPL14 NOC4L SERTAD3 TMEM161A RPS6 CDC20 CCT4 CTU2 NDUFB11 CCNE1 RPS8 GRWD1 CHCHD1 CLPP RPL27 IRF2BP1 TIMM23 RPS28P7 YTHDF2 EIF6
YIF1A DPPA2 GALK1 ALG3 RPS18 RNF126 METTL26 PRDX1 RTRAF ADAT3 NUBP2 LYPLA2 UQCRFS1 SNAPC2 PHF23 ITPA HDHD5 UBTD1 ZNF580 PRDX4 RPL14 RPL35 EOLA2 INTS5 CDC34
DVL2 RPS20 SCO2 SNRPC MDK REXO4 IMPDH1 TEX19 RP11-265D19.6 MPG FAM174C PSMD8 NME4 ATP5MC2 EIF3D ZNF534 SLC33A2 EIF3I RRP7A WDR4 ZNF668 AGTRAP ECI1 RAD51 PLEKHJ1
MRPL9 IFRD2 RPL36A GAPDH TIMM8A ZNHIT2 MCRS1 PPP1R14B MDH2 GCHFR POLR1D RUVBL2 CYP2S1 COMTD1 RPL9P8 CCDC124 DNAJC9 NDUFA11 RPUSD1 QARS PKMYT1 TOP1MT GEMIN4 NAA10 ASMTL
TOMM40 UBE2S UBE2C PHF5A KARS1 RNF167 RHEBL1 PA2G4 RNASEH2C CCT7 NSUN5 IPO4 UBA52 TGIF2-RAB5IF TRIP6 HPDL POLD1 PPP4C ATIC MRPL54 TENT5B NELFB CHMP1A THAP11 PRMT5
